LB996-RCC
Homo sapiens, Harmonizome dataset COSMIC Cell Line Gene CNV Profiles

Set type: cell line
Association: gene-cell line associations by copy number variation of gene across cell lines
Measurement: copy number variation by microarray

Low copy number (5):
- STK11 (serine/threonine kinase 11)
- SBNO2 (strawberry notch homolog 2)
- H2AC6 (H2A clustered histone 6)
- CFHR3 (complement factor H related 3)
- CFHR1 (complement factor H related 1)
